Disease: NEURODEGENERATION, EARLY-ONSET, WITH CHOREOATHETOID MOVEMENTS AND MICROCYTIC ANEMIA
Species: Rattus norvegicus
Database: Rat Genome Database disease ontology annotations
Description: An autosomal recessive disorder characterized by severe psychomotor developmental abnormalities and functional iron deficiency.
Identifier: DOID:9009167
Synonyms: IREB2-RELATED CONDITION; NDCAMA; NEURODEGENERATION, EARLY-ONSET, WITH CHOREOATHETOSIS AND MICROCYTIC ANEMIA
Parent terms: is a microcytic anemia; is a neurodegenerative disease
Evidence codes: ISO sequence orthology

Genes annotated directly (1):
- Ireb2 (iron responsive element binding protein 2): ISO from OMIM; ISO from ClinVar PMID:25741868
